GO term: positive regulation of phagocytosis
Species: Dictyostelium discoideum
Database: Gene Ontology annotations
Description: Any process that activates or increases the frequency, rate or extent of phagocytosis.
Identifier: GO:0050766
Synonyms: up regulation of phagocytosis; up-regulation of phagocytosis; upregulation of phagocytosis
Parent terms: is a positive regulation of endocytosis; is a regulation of phagocytosis
Regulates: positively regulates phagocytosis
Child terms with annotated genes: positive regulation of phagocytosis, engulfment (2)
Aspect: biological process
Evidence codes: IGI genetic interaction; IMP mutant phenotype

Genes annotated directly (12):
- cshA (citrate synthase): acts upstream of or within, IMP PMID:15225305
- DDB_G0280527 (RapGAP/RanGAP domain-containing protein): acts upstream of or within, IMP PMID:22266904
- DDB_G0285969 (DJ-1/ThiJ/PfpI family protein): acts upstream of or within, IMP PMID:28819044
- fcsB (fatty acyl-CoA synthetase): acts upstream of or within, IMP PMID:22647904
- gefB (Ras guanine nucleotide exchange factor): acts upstream of or within, IMP PMID:11102804; IMP PMID:12854977
- limF (LIM-type zinc finger-containing protein): involved in, IGI with ChLim PMID:15962002; IMP PMID:15962002
- myoK (class I myosin): acts upstream of or within, IMP PMID:20200225
- pakB (PAKA subfamily protein kinase): acts upstream of or within, IMP PMID:15509655; IMP PMID:20200225
- rab21 (Rab GTPase): involved in, IGI with limF PMID:15962002; IMP PMID:15962002
- rapA (Ras GTPase): acts upstream of or within, IMP PMID:9950684
- rasS (Ras GTPase): acts upstream of or within, IMP PMID:12854977
- rpkA (G-protein-coupled receptor family protein): acts upstream of or within, IMP PMID:22073313

Further genes annotated to more specific terms (2):
- ndrA (NDR family protein kinase)
- rasB (Ras GTPase)
